# UBA2 (E1 ubiquitin-activating protein UBA2)

Organism: Saccharomyces cerevisiae
Source: TFLink, small- and large-scale evidence

Targets (1195):
ABF2, ABM1, ABP1, ABP140, ACB1, ACC1, ACO1, ACS2, ADE16, ADH1, ADH2, ADH3, ADH4, ADH5, ADR1, AEP3, AGA1, AGA2, AGX1, AHA1, AHC2, AI1, AI5_BETA, AIM17, AIM20,
AIM29, AIM34, AIM4, AIM41, AIM7, AKR1, AKR2, ALB1, ALD2, ALD3, ALD5, ALD6, ALG12, ALG14, ALG3, ALG6, ALG7, ALG8, ALG9, ALO1, ALT1, ALY1, AMD1, ANS1, ANT1,
APA1, APC2, APD1, APL4, APP1, APQ12, APS1, APS2, APT2, ARC15, ARE1, ARF1, ARL1, ARL3, ARN2, ASC1, ASI1, ASN2, ATG27, ATG34, ATG38, ATO3, ATP14, ATP15, ATP16,
ATP17, ATP18, ATP19, ATP2, ATP20, ATP8, ATR1, ATX1, AUR1, AUS1, AVT3, AVT5, BAP2, BAR1, BAT1, BAT2, BCH1, BCH2, BCY1, BDS1, BET1, BET2, BET5, BGL2, BNA1,
BNR1, BOL3, BOP3, BPL1, BSC5, BSC6, BTN2, BUB1, BUD16, BUD19, BUD21, BUD22, BUD27, BUD28, BUD7, BUL1, CAB5, CAF120, CAF16, CAF20, CAJ1, CAM1, CAT2, CAX4, CBC2,
CCR4, CCS1, CCT6, CCW14, CDC16, CDC24, CDC31, CDS1, CEP3, CFT1, CHA1, CHA4, CHC1, CHO2, CHS7, CHZ1, CIN4, CIR1, CIS3, CIT1, CKI1, CLN2, CLN3, CMC1, CMD1,
CMK2, CMP2, CNL1, COB, COF1, COS1, COX12, COX13, COX17, COX7, COX8, COX9, CPA1, CPT1, CRC1, CRH1, CRZ1, CSE4, CSN9, CST6, CST9, CTA1, CTS1, CTT1, CUE4,
CUL3, CUP1-1, CUP1-2, CWC21, CWC27, CWH43, CYB2, CYB5, CYC3, CYS3, CYS4, CYT1, DAK1, DAL5, DAN4, DAP1, DCI1, DED81, DEF1, DFR1, DIA1, DIC1, DIE2, DIG1, DJP1,
DLD2, DLD3, DMA1, DMA2, DOC1, DPL1, DPS1, DSE2, DSS4, DUG1, DUS3, DUS4, DUT1, EAR1, EBP2, ECI1, ECM1, ECM13, ECM2, ECM30, ECM7, EEB1, EFM1, EGD1, ELC1,
ELF1, ELO1, ELO2, ELO3, EMC4, EMC5, EMC6, EMP70, ENA1, ENA2, ENO1, ENO2, ENP2, ENT1, EPT1, ERC1, ERD2, ERG11, ERG13, ERG3, ERG4, ERG5, ERG9, ERR1, ERR2,
ERR3, ERV1, ERV15, ERV2, ESF2, ESP1, EUC1, EXG1, EXG2, EXO84, FAA1, FAA2, FAF1, FAS1, FBA1, FCF1, FCF2, FCY1, FCY2, FCY21, FDH1, FDH2, FEX1, FEX2, FIG1,
FIT2, FIT3, FKH2, FLC1, FLO5, FMP40, FMP42, FMP46, FOX2, FPR1, FRA1, FRE3, FRE4, FRE5, FRE8, FRQ1, FRS1, FRS2, FRT1, FUN12, FUN19, FUN26, FUS1, FYV5, FYV7,
FZF1, GAL1, GAL10, GAS2, GAS3, GAS5, GAT2, GCD11, GCD6, GCV2, GDH1, GDI1, GDT1, GEX2, GFD1, GGC1, GID8, GIM5, GIP3, GIS1, GIS2, GLC3, GLO4, GLT1, GLY1,
GNA1, GND1, GON7, GOT1, GPI1, GPI13, GPI15, GPI16, GPI2, GPP1, GPP2, GPX2, GRE1, GRX1, GRX2, GRX3, GRX8, GSH1, GUK1, GUS1, GUT1, HAC1, HAM1, HAP2, HAP4,
HBT1, HEK2, HEM1, HEM14, HER1, HES1, HHF1, HHT1, HIR1, HMF1, HMG2, HMLALPHA1, HMRA1, HMS2, HNM1, HNT2, HOL1, HOM3, HOS3, HPF1, HPT1, HRI1, HRR25, HSH49, HSP10,
HSP12, HSP150, HSP26, HSP30, HTA1, HTA2, HTB1, HTZ1, HUB1, HXK2, HXT11, HXT2, HXT3, HXT5, HXT6, HXT7, ICE2, ICL1, ICS2, IDP2, IDP3, IFA38, IGO1, IKI1, ILV1,
IMD2, IMD3, IMD4, IME2, IMG2, IMP2, IMP2', INM2, INN1, INO1, INO4, IPT1, IRA2, IRC25, IRC8, ISD11, ISF1, IST2, ISU2, ISY1, IXR1, IZH1, IZH2, IZH4, KES1,
KEX2, KGD4, KIN2, KIP1, KIP3, KRE1, KRE33, KRE6, KRI1, KRR1, KTR1, KTR3, LAC1, LAG1, LAP2, LAP3, LAS21, LCB1, LCL2, LDB18, LDB19, LDB7, LEU1, LEU2, LIP1,
LIP2, LOC1, LOT5, LPX1, LRP1, LSM12, LSM2, LSM3, LSM4, LSM5, LSM6, LSM7, LSM8, LTP1, LYP1, LYS1, LYS21, LYS4, LYS9, MAK3, MAL11, MATALPHA1, MBR1, MCH1, MCH5,
MCK1, MCT1, MDH1, MDH2, MDH3, MDL2, MDM10, MDM35, MED11, MED7, MEK1, MEP1, MET12, MET13, MET14, MET17, MET2, MET31, MF(ALPHA)1, MF(ALPHA)2, MFA1, MGA1, MHR1, MIC12, MIC19,
MID2, MIM1, MIP1, MIR1, MIX23, MLF3, MLP2, MMM1, MMS2, MNL1, MNN4, MNS1, MNT4, MOD5, MPC1, MPC3, MPP6, MRF1, MRN1, MRP10, MRP17, MRP20, MRP21, MRPL15, MRPL24,
MRPL27, MRPL31, MRPL32, MRPL33, MRPL37, MRPL38, MRPL39, MRPL4, MRPL44, MRPL50, MRPL6, MRPS16, MRPS17, MRPS18, MRT4, MRX7, MSA1, MSG5, MSN2, MSS4, MTC3, MTQ2, MTW1, MUP3, MVD1,
MXR1, MXR2, MYO3, MYO5, MZM1, NAB3, NAB6, NAM7, NAP1, NAR1, NAT5, NCB2, NCE103, NDC1, NDE1, NDI1, NEO1, NFS1, NFU1, NHP2, NHP6A, NIP7, NMA1, NOP1, NOP10,
NOP15, NOP16, NOP53, NOP8, NRD1, NRG2, NRT1, NSE5, NSG2, NTF2, NTH2, NUP100, NUP120, NUP42, NUP60, NUP82, OAC1, OCA2, OCT1, OLE1, OLI1, ORM1, OST2, OST3, OST4,
OXA1, PAA1, PAF1, PAL1, PAM16, PAN1, PAT1, PAU5, PCL9, PCM1, PCS60, PDA1, PDC1, PDC5, PDR1, PDR15, PDR16, PER33, PET9, PEX11, PEX18, PEX25, PEX5, PEX6, PEX7,
PFK2, PFK27, PGA2, PGI1, PGK1, PGM1, PGS1, PHM6, PHM7, PHO12, PHO2, PHO5, PHO84, PHO91, PHR1, PIC2, PIP2, PIR1, PIR3, PKH1, PKR1, PLB2, PLB3, PLP2, PMA2,
PMT2, PMT3, PMT4, POC4, POL3, POM33, POP4, POP5, POP6, POP7, POP8, POT1, POX1, PPH21, PPH3, PPQ1, PRB1, PRE1, PRE9, PRK1, PRM1, PRM15, PRM5, PRM7, PRP11,
PRP28, PRR1, PRR2, PRS5, PRX1, PRY1, PRY2, PSF3, PSR1, PTA1, PTH1, PTK1, PTP2, PTP3, PTR2, PUB1, PUN1, PUP1, PUT1, PXA1, PXA2, PXR1, PYK2, QCR7, QCR8,
QDR1, QRI5, QRI7, RAD53, RAM1, RAP1, RAS1, RAS2, RAX1, RBG1, RBL2, RCF1, RCF2, RCR1, RDI1, RDL1, RDL2, RDR1, RDS1, RER2, RET2, RET3, REV7, REX4, RFA3,
RGI2, RGS2, RHO2, RHO4, RIB4, RIB5, RIM1, RIM101, RIM11, RIM21, RIP1, RIT1, RKM1, RKM4, RLI1, RLM1, RME1, RMP1, RNH203, RNR3, RNR4, ROD1, ROX1, ROX3, RPA12,
RPA34, RPB10, RPB4, RPB8, RPB9, RPC10, RPL11A, RPL11B, RPL12B, RPL14A, RPL14B, RPL16A, RPL16B, RPL17A, RPL17B, RPL19A, RPL19B, RPL20A, RPL20B, RPL21A, RPL21B, RPL22A, RPL22B, RPL23A, RPL23B,
RPL24A, RPL24B, RPL25, RPL26A, RPL26B, RPL27A, RPL27B, RPL28, RPL29, RPL3, RPL30, RPL31A, RPL31B, RPL32, RPL33A, RPL33B, RPL34A, RPL34B, RPL35A, RPL35B, RPL36A, RPL36B, RPL37A, RPL37B, RPL38,
RPL40A, RPL40B, RPL41A, RPL41B, RPL42A, RPL42B, RPL43A, RPL43B, RPL4A, RPL4B, RPL6A, RPL6B, RPL7A, RPL8A, RPL8B, RPM2, RPN1, RPN13, RPP0, RPP1, RPP1A, RPP2A, RPS10A, RPS10B, RPS11A,
RPS11B, RPS12, RPS13, RPS14A, RPS15, RPS16B, RPS17A, RPS17B, RPS18A, RPS18B, RPS19A, RPS19B, RPS1A, RPS1B, RPS21A, RPS21B, RPS22A, RPS22B, RPS23A, RPS23B, RPS24A, RPS24B, RPS25A, RPS25B, RPS26A,
RPS26B, RPS27A, RPS27B, RPS28B, RPS29A, RPS29B, RPS3, RPS30A, RPS30B, RPS31, RPS4A, RPS5, RPS6A, RPS6B, RPS7B, RPS8A, RPS8B, RRD1, RRG7, RRN11, RRP1, RRP17, RRP36, RRP40, RRP42,
RRP45, RRS1, RRT14, RRT6, RSA3, RSC30, RSM10, RSM18, RSM19, RSM25, RSM27, RSP5, RTC6, RTN1, RTS1, RTT102, RUB1, SAC1, SAC6, SAD1, SAG1, SAH1, SAM1, SAM2, SAP30,
SBH2, SBP1, SCD5, SCD6, SCH9, SCS22, SCT1, SCW10, SCW11, SCW4, SDH1, SDH5, SDL1, SDO1, SDP1, SDS23, SDS24, SEC1, SEC11, SEC12, SEC16, SEC17, SEC21, SEC59, SEC61,
SEC62, SEC66, SEC72, SEC8, SED1, SEM1, SER1, SFH1, SFM1, SFP1, SFT1, SGF11, SGS1, SIM1, SIP2, SIT4, SKG6, SKO1, SKP1, SLA2, SLG1, SLI1, SLM3, SLT2, SLY41,
SMD2, SMD3, SME1, SMF1, SMF3, SMK1, SMT3, SMX2, SNA3, SNC1, SNC2, SND2, SNF11, SNF2, SNF5, SNF7, SNL1, SNX3, SOD1, SOL2, SOL4, SOM1, SOR1, SPC2, SPC29,
SPC3, SPL2, SPP382, SPS18, SPS19, SPT14, SPT16, SPT4, SRB6, SRL1, SRP14, SRP21, SRP40, SRV2, SSA4, SSB1, SSB2, SSC1, SSE2, SSH1, SSM4, SSN3, SSP120, SSS1, SSU1,
SSY1, SSZ1, STB3, STE18, STE2, STE23, STE24, STE3, STE6, STL1, STP3, STP4, STT3, SUB1, SUC2, SUI1, SUN4, SUR2, SVL3, SWS2, SYG1, TAF10, TAF9, TAH1, TAH11,
TAM41, TAN1, TAO3, TAT2, TBS1, TCB3, TDA11, TDA4, TDA7, TDH1, TDH2, TDH3, TEF1, TEF4, TEL2, TES1, TFC3, TFG2, TGL1, TGL5, THG1, THI7, THI72, THR1, THR4,
TIF1, TIF11, TIF34, TIF35, TIM10, TIM11, TIM12, TIM13, TIM23, TIM50, TIM8, TIP1, TIP20, TKL1, TKL2, TMA16, TMA17, TMA22, TMA7, TMN2, TMS1, TNA1, TOA1, TOA2, TOF2,
TOK1, TOM40, TOM6, TOM7, TOM71, TOS1, TOS8, TPD3, TPM1, TPM2, TPO1, TPO4, TPO5, TPS1, TPS2, TPT1, TRF5, TRM13, TRS20, TRS23, TRX1, TRX2, TSR2, TSR3, TUB1,
TUB2, TUB3, TVP18, TY1A-DR3, TY1B-DR3, TY2A-LR1, TY3A-G, TYS1, UBA2, UBC12, UBC4, UBC7, UBC9, UBP7, UBX2, UBX7, UFO1, UGA3, UME1, UME6, UPS3, URA1, URA3, URA4, URM1,
USA1, USO1, UTH1, UTP11, UTP23, VAM3, VAM6, VAN1, VBA4, VCX1, VHR1, VHR2, VHS1, VIP1, VMA16, VMA2, VMA22, VMA7, VMA9, VNX1, VPH1, VPS21, VPS25, VPS34, VPS53,
VPS62, VPS63, VPS73, VRG4, VRP1, VTC1, WHI2, WHI3, WSC2, WSC3, WSC4, WTM2, XBP1, YAK1, YAP6, YAR1, YBT1, YCK1, YCK2, YDJ1, YEF3, YIF1, YIP1, YKE2, YKE4,
YKT6, YND1, YNK1, YPI1, YPK2, YPS1, YPS3, YPT6, YPT7, YRB1, YRF1-3, YRF1-4, YSH1, YSY6, ZEO1, ZPR1, ZRT1, ZRT3, ZUO1, ZWF1
